Kinase: SCYL1 (SCY1 like pseudokinase 1)
Species: Homo sapiens
Database: KEA3, BioGRID 2021 library
Content: binding partners from BioGRID

Interacting proteins (75):
ACTR1B, AGO2, AGPAT3, APP, ARCN1, ARF1, ARF3, ATP6AP1, AURKA, AVIL, AXIN1, BOD1L1, BUB1B, CCNF, CD93, CDC25A, CDCA8, CDH1, CHD1L, CHMP2A, COG3, COIL, COPA, COPB1, COPB2,
COPE, COPG1, CRTC3, CTDSPL2, CWC27, DAPK1, DDX6, DICER1, DUSP23, EGFR, ESR2, GORAB, INS, KLHL2, LENG1, LMBR1L, MAP1LC3B, METAP2, MYC, NEK7, NOD2, NTRK1, NUDC, OTULINL, P4HA2,
PIN1, PLEKHA4, PLEKHF2, POLA2, PSMD1, REST, SCYL1, SEC22B, SEC31A, SF3B1, SLC25A46, SLC35A1, SMURF1, SPTY2D1, SRSF7, SYVN1, TCEA2, TES, TMEM17, TRPM7, UBR3, USE1, VPS4A, WDR7, XPO1
